MP0002396 abnormal hematopoietic system
Mus musculus, Enrichr library MGI Mammalian Phenotype Level 3

Set type: genes associated with a phenotype

Genes (1848):
Aabpr, Abca1, Abcb1a, Abcc2, Abcc4, Abcd1, Abcd2, Abcg1, Abcg2, Abcg5, Abcg8, Abi1, Abl1, Ace, Ccr10, Ccr9, Ackr3, Ackr4, Acp2, Acvr2b, Acvrl1, Adam10, Adam17, Adamts13, Adar, Add2,
Adgre5, Adip1, Adipoq, Adrb2, Adrm1, Aff1, Ager, Ago2, Agpat2, Agr2, Agtpbp1, Agtr1a, AHA, Ahnak, Ahr, Ahsp, AI848100, Aia1, Aicda, Aim2, Aire, Akt1, Aktip, Alas2, Aldh1a2,
ALO1, ALO2, Alox15, Alox5, Alpl, Anapc2, Ankrd11, Anpep, anx, Anxa7, Ap1g1, Ap3b1, Ap3d1, Apc, Apcs, Apex2, Apoa1, Apoa4, Apoc3, Apoe, Appl1, Aprt, Aqp1, Aqp2, Araf,
Arf6, Arg1, Arhgap1, Arhgap5, Arhgdia, Arhgdib, Arhgef1, Arhgef12, Arhgef5, Arhgef6, Arid1a, Arid4a, Arid5b, Arnt, Arsa, Arsb, Dok1, Asb1, Asxl1, Atcay, Atf2, Atf4, Atg5, Atp1a3, Atp6v0d2,
Atp7b, Rad54l, Avpr1a, Avpr2, awg, Axl, B2m, B3gnt2, B3gnt5, B4galnt1, B4galt1, B9d2, Bach2, Bad, Bag3, Bag4, Bak1, Bank1, Batf3, Bax, Bbc3, Bcl10, Bcl11a, Bcl11b, Bcl2,
Bcl2l11, Bcl3, Bcl6, Bcl6b, Bclaf1, Bcmd2, Bco2, Bcr, Becn1, Bglap, Bglap2, Bhlhe40, Bhlhe41, Bin3, Birc2, Birc3, Birc5, Birc6, Blk, Blnk, Bloc1s4, Bloc1s5, Bloc1s6, Bmal1, Bmf,
Bmi1, Bmp4, Bmpr1a, Bmrbc1, Bmrbc2, Bmrbc3, Bmrbc4, Bnip3l, Bomb1, BPCK, Braf, Brca1, Brca2, Bsp, Bst1, Btk, Btla, Btrc, Bub1b, BXS6, C1galt1, C3ar1, C4b, C5ar1, Cacna1a,
Cacna2d2, Cacnb4, Cacybp, Calcr, Camk4, Caml, Capns1, Card11, Carm1, Cartpt, Casp3, Casp8, Casr, Cav1, Cbfa2t3, Cbfb, Cbl, Cblb, Cbs, Cbx2, Cby1, Ccdc86, Ccl11, Ccl19, Ccl2,
Ccl21a, Ccl25, Ccl3, Ccl5, Ccl7, Ccna1, Ccnb2, Ccnd1, Ccnd2, Ccnd3, Ccne1, Ccr1, Ccr2, Ccr3, Ccr5, Ccr6, Ccr7, Cd151, Cd180, Cd19, Cd1d1, Cd1d2, Cd200, Cd207, Cd226,
Cd247, Cd24a, Cd27, Cd274, Cd276, Cd28, Cd2ap, Cd33, Cd34, Cd37, Cd3d, Cd3e, Cd3g, Cd4, Cd40, Cd40lg, Cd44, Cd47, Cd48, Cd4ts1, Cd4ts2, Cd4ts3, Cd4ts4, Cd4ts5, Cd4ts6,
Cd4vts1, Cd59a, Cd59b, Cd5l, Cd69, Cd72, Cd74, Cd79a, Cd79b, Cd80, Cd81, Cd83, Cd84, Cd86, Cd8a, Cd8b1, Cd8mts1, Cd8mts2, Cd8mts3, Cd8mts4, Cd8mts5, Cd8mts6, Cd8ts1, Cd8ts2, Cd8ts3,
Cd9, Cdc25a, Cdc73, Cdh17, Cdk2, Cdk4, Cdk5rap2, Cdk6, Cdkn1a, Cdkn1b, Cdkn1c, Cdkn2a, Cdkn2b, Cdkn2c, Cds2, Cdx1, Cdx4, Ceacam1, Cebpa, Cebpb, Cebpe, Cerk, Cfc1, Cflar, Cftr,
Char4, Chcmq1, Chcmq2, Chd2, Chd4, Chd7, Chek2, Chi3l1, CHOHR3, Chrd, Chst15, Chst3, Chuk, Ciapin1, Cideb, Ciita, Cinda1, Cinda2, Cinda3, Cinda4, Cinda5, Cited2, Cks1b, Clca1, Clcn7,
Cldn7, Clec10a, Clec1b, Clec2d, Clec4e, Clec4n, Clic1, Clk1, Clnk, CLPTQ1, Cmah, Cmklr1, Cnn2, Ccr4, Cntf, Col10a1, Col1a1, Col4a1, Col4a2, Cops5, Cops8, Coro1a, Cp, Cpa3, Cpox,
Cr1l, Creb3l1, Crebbp, Crh, Crip3, Crkl, Crlf1, Crlf2, Crtam, Csf1, Csf1r, Csf2rb2, Csf3r, Cspt, Ctcf, Ctla4, Ctnna2, Ctnnb1, Ctsa, Ctsd, Ctse, Ctsg, Ctsk, Ctsl, Cul4a,
Cux1, Cx3cl1, Cx3cr1, Cxcl10, Cxcl12, Cxcl13, Cxcl14, Cxcl15, Cxcl16, Cxcl5, Cxcr2, Cxcr4, Cxcr5, Cyld, Cyp11b1, Cyp19a1, Cyp1a1, Cyp1a2, Cyp27b1, Cyp2g1, Cys1, Cytip, D7Zem1, Dab1, Dad1,
Dapp1, Dbnl, Dck, Dclre1c, Dcn, Dcstamp, Ddr1, Dedd, Def6, Dffb, Dgka, Dgkz, Diaph1, Dicer1, Dido1, Dkc1, Dkk2, Dkk3, Dap3, Dlk1, Dll1, Dll4, Dmd, Dmtf1, Dmtn,
Dnah11, Dnah5, Dnase1, Dnase2a, Dnmt1, Dnmt3b, Dntt, Dock2, Dock8, Dok2, Dok3, Dph1, Drd2, Drosha, Dsg3, Dsg4, Dtnbp1, Dtx1, Dusp10, Dusp6, Dyrk3, E2f1, E2f2, E2f4, Ebag9,
Ebf1, Ebi3, Ece1, Edaradd, Ednra, Eed, Eef1a2, Efemp1, Egln1, Egln2, Egr1, Eif2ak1, Eif2ak2, Eif2s1, Elavl1, Elf1, Elf4, Elk4, Elovl4, Elp1, Eng, Entpd1, Entpd5, Eomes, Ep300,
Ep400, Epas1, Epb41, Epb42, Ephb6, Epor, Epx, Erap1, Ercc1, Ercc2, Ercc5, Erg, Ern1, Errfi1, Espl1, Esr1, Esr2, Esrra, Erf, Ets1, Etv2, Etv6, Ewsr1, Exoc6, Eya1,
Ezh2, F11, F2rl1, Fadd, Fads2, Fanca, Fancc, Farp2, Fasl, Fastk, Fbln1, Fbn1, Fbxw7, Fcamr, Fcer1a, Fcer1g, Fcer2a, Fcgr1, Fcgr2b, Fcgr3, Fech, Fen1, Fermt3, Fes, Ffar2,
Fgf1, Fgf2, Fgf23, Fgf7, Fgf8, Fgfr2, Fgfr3, Fgfrl1, Fgg, Fgr, Fhit, Fig4, Fli1, Flna, Flt1, Flt3, Flt3l, Flvcr1, Fmod, Fn1, Fntb, Fos, Fosl1, Fosl2, Foxa2,
Foxg1, Foxh1, Foxn1, Foxo1, Foxo3, Foxp1, Foxp2, Foxp3, Foxq1, Fpr2, Fshr, Fth1, Fus, Fut4, Fut7, Fxr1, Fyb1, Fyn, Fzd9, Fzr1, G6pc2, G6pc3, G6pdx, Gab2, Gabpa,
Gabpb2, Gadd45a, Gadd45b, Gadd45g, Galc, Galnt1, Galr2, Gapdh, Gapt, Gata1, Gata2, Gata3, Gata4, Gba1, Gcnt1, Gcnt2, Gcnt4, Gcsfis, Gdf11, Gdnf, Gfi1, Gfi1b, Gfus, Ggta1, Ghr,
Gimap1, Gimap5, Git2, Gja1, Gjc1, Glb1, Glra1, Cycs, Gmnn, Gna12, Gnai2, Gnas, Gnmt, Gnrh1, Gon4l, Gp1ba, Gp1bb, Gp6, Gpc3, Gper1, Gpi1, Gpr132, Gpr183, Gpr55, Gpr68,
Gpr83, Grap2, Grb14, Grb2, Grn, GRO20, Gsn, Gstz1, Gsx1, Gulo, Gusb, Gypa, Gzmb, H1f0, H1f2, H2-Aa, H2-Ab1, H2-D1, H2-DMa, H2-K1, H2-M3, H2-Oa, H2-T18, H2ax, Hamp,
Hand2, Hax1, Hba, Hba-a1, Hba-x, HBB-AR, Hbb-b1, Hck, Hcls1, Hcst, Hctq1, Hdac1, Hdc, Hells, HEM3, HEM4, HEM5, HEM6, Hemq1, Hemq2, Hemq3, Hemq4, Hemq5, Hemq6, Heph,
Hephl1, Hfe, Hfgi1, Hfgi2, Hgbq1, Hhex, Hhip, Hif1a, Hip1, Hivep2, Hivep3, Hjv, HLB141, HLB145, HLB156, HLB18, HLB304, HLB385, HLB95, Hlx, Hmga1, Hmgb3, Hmox1, Hnrnpll, Hoxa1,
Hoxa3, Hoxa7, Hoxa9, Hoxb4, Hoxb6, Hoxb8, Hoxb9, Hoxc4, Hprt1, Hps1, Hps3, Hps4, Hps5, Hps6, Hpse, Hr, Hrec, Hrh1, Hscfr, Hsh2d, Hsm1, Hspg2, Htr3a, Htra2, hubb,
Hus1, Hyal2, Hydin, Iapp, Icam1, Icam2, Icam4, Icmt, Icosl, Id1, Idd1, Idd2, Idd4, Idd6.2, Idd7, Idd9.1, Idua, Ifna6, Ifnar1, Ifnar2, Ifnb1, Ifng, Ifngr1, Ifngr2, Igbp1,
Igf1r, Igf1sl2, Igf2bp1, Igf2r, Igfbp2, Igh, Igh-7, Igh-8, Igh-J, Igha, Ighd, Ighg1, Ighm, Igk-Eik, Igk-J, Igkc, Igkrs, Iglc1, Igll1, Ikbkb, Ikbkg, Ikzf1, Ikzf3, Il10rb, Il11ra1,
Il12b, Il12rb1, Il12rb2, Il13, Il13ra1, Il13ra2, Il15, Il15ra, Il17a, Il17ra, Il17rb, Il18, Il1r1, Il1rl1, Il1rn, Il20rb, Il21r, Il23a, Il23r, Il25, Il27ra, Il2ra, Il2rb, Il2rg, Il31ra,
Il3ra, Il4, Il4ra, Il5ra, Il6, Il6st, Il7r, Il9, Il9r, Imebt1, Impdh1, Impdh2, Ing1, Inha, Inhba, Inpp5d, Ins2, Insr, Invs, Irak3, Irak4, Ireb2, Irf1, Irf2, Irf4,
Irf8, Irs1, Itch, Itga2b, Itga4, Itga6, Itgad, Itgae, Itgal, Itgam, Itgav, Itgax, Itgb1, Itgb2, Itgb3, Itgb6, Itgb7, Itk, Itpkb, Jag2, Jak1, Jak2, Jak3, Jam3, Jarid2,
Jchain, Jmjd6, Junb, Jund, Kat6a, Kcna5, Kcne1, Kcnj1, Kcnn4, Kdm5a, Kdr, Kera, Kifap3, Kiss1r, Kit, Kitl, Klf1, Klf13, Klf2, Klf6, Klhl6, Klra17, Klrk1, Kmt2a, Kmt2e,
Kmt5b, Kras, Krt8, Ksr1, L3mbtl3, Lag3, Lama2, Lama4, Lamp2, Laptm5, Lat, Lax1, LBCA1, LBCA2, Lbr, Lbw2, Lcat, Lck, Lcp2, Lctlp1, Lctlp2, Ldb1, Ldha, Ldlr, Lect2,
Lefty2, Lep, Lepr, Lfng, Lgals3, Lgals9, Lgmn, Lhcgr, Lhx2, Lif, Lifr, Lig1, Lig4, Lilrb4a, Limd1, Lime1, Lipa, Tbx1, Lmb1, Lmb2, Lmb4, Lmna, Lmo2, Lmr12, Lmr14, Lmr16,
Lmr3, Lmr7, Lmr8, Lprm4, Lrfn2, Lrp5, Lrrc17, Lrrk2, Lskcn2, LSKPF1, LSKPF2, LSKPF3, Lsp1, Lta, Ltb, Ltb4r1, Ltbr, Ltf, Lum, Lxw5, Lxw6, Ly6a, Ly75, Ly86, Ly96,
Lyl1, Lyn, Lyst, Lyve1, Lyz2, M12137ASR, M1HEFL, M2HEFL, M3HEFL, M4HEFL, M5HEFL, Mad2l1, Maea, Mafg, Malt1, Maml1, Man2a1, Man2b1, Manba, Map2k4, Map2k6, Map3k14, Map3k2, Map3k3, Map3k7,
Map3k8, Map4k1, Gck, Mapk1, Mapk11, Mapk14, Mapk3, Mapk8, Mapk9, Mapkapk2, Marchf1, Marchf7, Marco, Mark2, Matk, Mavs, Mbl1, Mc2r, Mc4r, Mchq1, Mcl1, Mcm2, Mcm3, Mcm4, Mcm6,
Mcm7, Mcpt1, Mcpt8, Mcr, Mcvq1, Mcvq2, Mcvq3, Mdc1, Mdk, Mdm2, Mdm4, Mecom, Med1, Med24, Mef2c, Megf8, Meis1, Meox2, Mertk, Mesp1, Hgf, Mfap2, Mfge8, Mfng, Mhstq2,
Mib1, Mif, Mir126a, Mir144, Mir150, Mir155, Mir15a, Mir16-1, MIR17-92, Mir223, Mir451a, Mitf, Atr, Mmp9, Mnek1a, Mnek1b, Mog, Mgat1, Mgat2, Mol1, Morf4l1, Mpg, Mpl, Mpo, Mpv17,
Mpvq1, Mpvq2, Mpzl3, Mre11a, Mrs2, Ms4a1, Msh2, Msi2, Msx2, Mta2, Mtbcq2, Psap, Mtgq4, Mtor, Mttp, Mug1, Mx1, Mxd1, Mxi1, Myb, Mybl1, Mycn, Myd88, Myh9, Myo1e,
Myo9b, Mzf1, Naglu, Nampt, Nba2, Nbn, Nbr1, Ncaph2, Nckap1, Nckap1l, Ncoa6, Ncor1, Ncr1, Ndfip1, Ndst2, Ndst3, Ndufs4, Nedd4, Nedd9, Neu1, Nf1, Nfat5, Nfatc1, Nfatc2, Nfatc2ip,
Nfatc3, Nfe2l1, Nfe2l2, Nfil3, Nfkb1, Nfkb2, Nfkbia, Nfkbid, Nfkbie, Ngfr, Nhej1, Nidd3k, Nipal3, Nkap, Nktcn1, Nktcn2, Nkx2-3, Nkx2-5, Nkx3-2, Nlk, Nlrp12, Nlrp3, Nme1, Nme2, NMF356,
Noa, Nod2, Nodal, Myc, Nos1, Nos2, Notch1, Notch2, Notch3, Npc1, Npc2, Nphp3, Npm1, Nppa, Cnp, Npr2, Npr3, Nprl3, Npy1r, Npy2r, Nqo1, Nqo2, Nr1h2, Nr2c1, Nr2c2,
Nr3c1, Nr3c2, Nr4a1, Hrg, Ntrk1, Nup98, Oca2, oed, Ogt, Oprm1, Id3, Orai1, Orgwq1, Orgwq2, Orgwq6, Orgwq7, Orgwq8, Osmr, Ott, Otulin, P23-ST1, P2rx7, Pak4, Pag1, Parl,
Patz1, Pawr, Pax1, Pax3, Pax5, Pax9, Pbat1, Pbat2, Pbbcp1, Pbrbc1, Pbrbc2, Pbrbc3, Pbrgcsf1, Pbrgcsf2, Pbwg1.9, Pbx1, Pcd4ts1, Pcd4ts2, Pcd4ts3, Pcd8ts1, Pcgf2, Pcid2, Pcmt1, Pcna, Pcsk5,
Pdcd1, Pdcd1lg2, Pdgfb, Pdgfra, Pdgfrb, Pdk1, Pdpk1, Pecam1, Peli1, Penk-rs, Per1, Pex7, Pf4, Pfdn1, Pfkm, Ggt1, Pgm3, Pgr, Phc1, Pias4, Picalm, Piga, Pigr, Pik3ap1, Pik3cd,
Pik3cg, Pik3r1, Pim1, Pim2, Pip5k1c, Pirb, Pitx2, Pitx3, Pkhd1, Pklr, Pknox1, Pla2g10, Pla2g15, Pla2g4a, Pla2g6, Plac8, Plat, Plau, Plcg1, Plcg2, Plcl2, Plek, Plp1, Plscr1, Pltct1,
Pltct2, Pltq1, Pltq2, Pltq3, Plxna1, Ccn3, Pmaip1, Pml, Pms2, Pnp, Pold1, Pole, Polg, Poll, Polm, Polq, Polr2a, Pomt1, Pot1b, Pou1f1, Pou2af1, Pou2f1, Pou2f2, Pparg, Ppargc1b, Ppia,
Ppm1d, Ppp1r15a, Ppp1r15b, Ppp2r3c, Ppp3ca, Ppp3cb, Ppp3r1, Ppp4c, Ppt1, Ppt2, Prdm16, Prdx1, Prdx2, Prep, Prex1, Prf1, Mbp, Prg2, Prkaa1, Prkar1a, Prkcb, Prkcd, Prkce, Prkcq, Prkcz, Pkd2,
Prkdc, Prkg1, Prnp, Procr, Pros1, Prox1, Prss16, Prss8, Psen1, Psip1, Psmb10, Psmb11, Psmb8, Psmb9, Psme3, Pstpip2, Ptch2, Ptcra, Pten, Ptf1a, Ptgdr2, Ptger1, Ptger2, Ptger4, Ptgs1,
Ptgs2, Pthlh, Ptn, Ptpn11, Ptpn12, Ptpn13, Ptpn2, Ptpn22, Ptpn6, Ptpn9, Ptprc, Ptprcap, Ptpre, Ptprj, Pth, Ptrh2, Pttg1, Pura, Pycard, Qki, Rab27a, Rab27b, Rabgef1, Rabggta, Rac2,
Racgap1, Rad50, Rad52, Rad54b, Rag1, Rag2, Rap1a, Rapgef2, Rapgef6, Rara, Rasa3, Rasgrf2, Rasgrp1, Rasgrp3, Rassf5, Rb1, Rbcq1, Rbcq2, Rbcq3, Rbcq4, Rbl1, Rbm15, Rbp1, Rbpj, Rc3h1,
Rcan1, Recql4, Rela, Relb, Rev1, Rev3l, Rftn1, Rfx5, Rgs1, Rgs10, Rgs2, Rgs5, RGSC1088, RGSC1142, RGSC1175, RGSC1177, RGSC14, RGSC1471, RGSC15, RGSC1605, RGSC1686, RGSC17, RGSC1700, RGSC1701, RGSC1716,
RGSC278, RGSC279, RGSC344, RGSC350, RGSC375, RGSC393, RGSC411, RGSC460, RGSC461, RGSC471, RGSC485, RGSC486, RGSC530, RGSC538, RGSC546, RGSC548, RGSC630, RGSC649, RGSC669, RGSC710, RGSC719, RGSC747, RGSC758, RGSC859, RGSC861,
RGSC900, RGSC919, RGSC930, RGSC933, Rhog, Rhoh, Rictor, Rigi, Ripk1, Ripk2, Rnasel, Rnf128, Rnf2, Rnf8, Rora, Rorc, Rpa1, Rpl22, Rps6ka4, Rpsa, Rr149356, RR7, Rras2, Rrm2b, Rsad2,
Rthyd1, Rthyd2, Rthyd3, Rthyd5, Runx1, Runx2, Runx3, Rxra, S100a9, S1pr1, S1pr5, Sac3d1, Safb, Samsn1, Sash3, Satb1, Sbds, Sbw1, Sbw2, Scarb1, Scg5, Scn2a, Scpro1, Scpro10, Scpro11,
Scpro2, Scpro4, Scpro5, Scpro6, Scpro7, Scpro8, Scpro9, Sctr, Sele, Sell, Selp, Selplg, Sema4a, Sema4d, Senp1, Sla, Serpinb1a, Serpinb2, Spic, Serpinb9, Serpinc1, Serpine1, Serpini2, SEVR, Sfrp1,
Sftpa1, Sftpd, Sgms2, Sgpl1, Spp1, Sgsh, Sh2b2, Sh2b3, Sh2d1a, Sh2d2a, Sh2d3c, Sh3bp2, Sharpin, Shc1, sho, Siae, Siglec1, Siglecg, Sim1, Sin3b, Sipa1, Sirpa, Sirt1, Sirt6, Sirt7,
Sit1, Six1, Skap1, Skap2, Skil, Slc11a2, Slc12a1, Slc14a1, Slc19a1, Slc19a2, Slc20a1, Slc22a6, Slc25a19, Slc2a10, Slc31a1, Slc35c1, Slc37a4, Slc39a3, Slc40a1, Slc46a2, Slc4a1, Slc4a4, Slc7a1, Slc7a7, Lat2,
Slco1a5, Sle1, Slfn2, SLPD1, Slpi, Smad2, Smad3, Smad4, Smad5, Smad7, Smarca4, Smarcb1, Smim3, Smpd1, Snai2, Soat1, Socs1, Socs3, Sod2, Sorbs1, Sox11, Sox13, Sox17, Sox4, Sp4,
Sparc, Spen, Sphk1, Sphk2, Spi1, Spib, Spink1, Splq1, Splq2, Splq3, Splq4, Splq5, Splq6, Splq7, Splq8, Splq9, Splwt1, Spnw1, Spred1, Spred2, Sprol1, Spsb2, Spta1, Sptb, SPW1,
SPW2, SPW3, SPW4, SPW5, Sqstm1, Add1, Srf, Srgn, Srpx, Srrt, Srsf2, Ssbp2, Sstr4, St14, St3gal4, St6gal1, St8sia1, Stam, Stat1, Stat2, Stat3, Stat4, Stat5a, Stat5b, Stat6,
Steap3, Stim1, Stk11, Stk17b, Stk36, Stk4, Stub1, Sucnr1, Sumf1, Supv3l1, Suz12, Swap70, Swq6, Swqnd1, Swqnd2, Syk, Tac4, Tacc3, Tal1, Tank, Tap1, Tap2, Tapbp, Tasp1, Tb2r1,
Tbata, Tbk1, Tbpl1, Tbx21, Tbxa2r, Tcdel1, Tcdel2, Tcea1, Tcf12, Tcf21, Tcf3, Tcf4, Tcf7, Tcirg1, Tcpm1, Tcra, Tcra-J, Tcrd, Tcrd-V1, Tek, Terc, Tfpi, Tfr2, Tfrc, Tgfb1,
Tgfbi, Tgfbr2, Tgfbr3, Tgm2, Thbd, Thbs1, Thbs2, Themis, Thpo, Thra, Thrb, Thyct1, Thypr1, Thypr2, Tia1, Ticam1, Timd2, Timd4, Timp1, Timp2, Timp3, Tiparp, Tirap, Tlf2, Tlr2,
Tlr4, Tlr5, Tlr7, Tlr8, Tlr9, Tlx1, Tmod1, Tmpo, Tmprss6, Tnf, Tnfaip3, Tnfaip8l2, Tnfrsf10b, Tnfrsf11a, Tnfrsf11b, Tnfrsf13b, Tnfrsf13c, Tnfrsf14, Tnfrsf17, Tnfrsf18, Tnfrsf1a, Tnfrsf1b, Tnfrsf21, Tnfrsf25, Tnfrsf4,
Tnfrsf8, Tnfrsf9, Tnfsf10, Tnfsf11, Tnfsf12, Tnfsf13b, Tnfsf14, Tnfsf15, Tnfsf4, Tnip1, Tns2, Tns3, Tob2, Tom1l2, Top3b, Tox, Tpi1, Tpmt, Tpo, Tpp2, Tpsab1, Tradd, Traf1, Traf2, Traf3ip2,
Traf5, Traf6, Trat1, Trbv13-2, Trbv14, Trdmt1, Treml1, Trex1, Trgc1, Trgj2, Trim21, Trip10, Trmq1, Trmq2, Trmq3, Trmq4, Trp53bp1, Trpm4, Trpv5, Tsc2, Tshr, Tsil, Tspan32, Tspan33, Ttc7,
Tubb1, Tulp3, Tusc2, Twist2, Twsg1, Txnip, Txnrd2, Tyk2, Tyrobp, Uaca, Ubc, Ube2i, Ube2n, Ulk1, Unc13d, Ung, Urah, Uros, Usp18, Vasp, Vav1, Vav2, Vcam1, Vcp, Vdr,
Vegfa, Vhl, Vpreb1a, Vps13a, Blm, Vtcn1, Was, Wbcq1, Wbcq2, Wbcq3, Wbcq4, Wbcq5, Wbcq6, Wdr1, Whrn, Wipf1, Wnt1, Wnt4, Wt1, Wwox, Xbp1, Xpa, Xrcc4, Xrcc5, Xrcc6,
Yaa, Ybx1, Zap70, Zbtb32, Zbtb7a, Zbtb7b, Zc3h12a, Zdhhc13, Zeb1, Zfat, Zfp35, Zfp36l1, Zfp36l2, Zfp385a, Zfp950, Zfpm1, Zfx, Zic3, Zmpste24
